Gene set: Darkness Tremor
Species: Homo sapiens
Database: Enrichr library DisGeNET
Set type: genes associated with a disease
Resource: https://www.disgenet.org

Genes (9):
- ATP7A (ATPase copper transporting alpha)
- ADRB2 (adrenoceptor beta 2)
- HTR1A (5-hydroxytryptamine receptor 1A)
- CHRM4 (cholinergic receptor muscarinic 4)
- CYP2D6 (cytochrome P450 family 2 subfamily D member 6 (gene/pseudogene))
- ADORA2A (adenosine A2a receptor)
- SCN8A (sodium voltage-gated channel alpha subunit 8)
- TRH (thyrotropin releasing hormone)
- ACHE (acetylcholinesterase (Yt blood group))
